Organism: Homo sapiens
Source: miEAA, NPInter mature

microRNAs (13):
- hsa-miR-10a-3p
- hsa-miR-10b-3p
- hsa-miR-125a-3p
- hsa-miR-125b-5p
- hsa-miR-296-3p
- hsa-miR-3064-3p
- hsa-miR-339-5p
- hsa-miR-34a-3p
- hsa-miR-4319
- hsa-miR-452-3p
- hsa-miR-4676-3p
- hsa-miR-615-3p
- hsa-miR-892c-3p

microRNA set: MRPL21
